Organism: Homo sapiens
Source: DSigDB
Evidence: ChEMBL activity

Targets (13):
- ALOX15 (arachidonate 15-lipoxygenase): Potency 12589.3 nM
- BAZ2B (bromodomain adjacent to zinc finger domain 2B): Potency 50118.7 nM
- BLM (BLM RecQ like helicase): Potency 35481.3 nM
- EHMT2 (euchromatic histone lysine methyltransferase 2): Potency 39810.7 nM
- HSD17B10 (hydroxysteroid 17-beta dehydrogenase 10): Potency 12589.3 nM
- HSP90AA1 (heat shock protein 90 alpha family class A member 1): IC50 3339.3 nM
- HSP90AB1 (heat shock protein 90 alpha family class B member 1): IC50 3339.3 nM
- KDM4A (lysine demethylase 4A): Potency 56234.1 nM
- KDM4E (lysine demethylase 4E): Potency 28183.8 nM; Potency 14125.4 nM
- MAPT (microtubule associated protein tau): Potency 17782.8 nM
- POLB (DNA polymerase beta): Potency 11220.2 nM
- PTPN7 (protein tyrosine phosphatase non-receptor type 7): IC50 19620.0 nM
- RECQL (RecQ like helicase): Potency 125892.0 nM; Potency 3162.3 nM

Compound: Rhein
